# WAY-349634

Organism: Homo sapiens
Source: Probes & Drugs

Targets (4):
- FTL (ferritin light chain): biochemical pActivity 4.45
- ALDH1A1 (aldehyde dehydrogenase 1 family member A1): biochemical pActivity 6.45
- KMT2A (lysine methyltransferase 2A): biochemical pActivity 4.6
- MEN1 (menin 1): biochemical pActivity 4.6
